ADP-D-ribose binding
Danio rerio, Gene Ontology annotations

Binding to ADP-D-ribose, an ADP-aldose having ribose as the aldose fragment.

Identifier: GO:0072570
Parent terms: is a anion binding; is a carbohydrate derivative binding; is a nucleoside phosphate binding; is a heterocyclic compound binding
Child terms with annotated genes: mono-ADP-D-ribose binding (1)
Aspect: molecular function
Evidence codes: IDA direct assay

Genes annotated directly (1):
- trpm2 (transient receptor potential cation channel, subfamily M, member 2): enables, IDA (part of cyclic nucleotide-activated monoatomic ion channel activity) PMID:31844070
